Organism: Rattus norvegicus
Source: Alliance of Genome Resources disease annotations
Evidence codes: IEA electronic annotation

Associated genes (1):
- Nedd4l (NEDD4 like E3 ubiquitin protein ligase): implicated via orthology, IEA based on NEDD4L (Hsa)

Disease: periventricular nodular heterotopia 7
A periventricular nodular heterotopia characterized by abnormal neuronal migration during brain development resulting in delayed psychomotor development and intellectual disability; some patients develop seizures that has material basis in heterozygous mutation in the NEDD4L gene on chromosome 18q21.
Identifier: DOID:0061270
Synonyms: NEDD4L-RELATED CONDITION; periventricular nodular heterotopia with syndactyly, cleft palate and developmental delay; PVNH7
Parent terms: is a periventricular nodular heterotopia; is a autosomal dominant disease; is a syndactyly; is a cleft palate; is a Developmental Disabilities
